# KEGG_MEDICUS_REFERENCE_CALRETICULIN_LRP1_MEDIATED_RECOGNITION_AND_ENGULFMENT

Organism: Homo sapiens
Source: MSigDB 2026.2.Hs, KEGG MEDICUS pathways

Pathway Definition from KEGG: CALR -> LRP1,(C1QA,C1QB,C1QC) -> GULP1. Calreticulin-LRP1 mediated recognition and engulfment. Pathway ID: N01764. Pathway type: Reference. Pathway class: nt06535 Efferocytosis.

Members (6):
- C1QA (complement C1q A chain)
- C1QB (complement C1q B chain)
- C1QC (complement C1q C chain)
- CALR (calreticulin)
- GULP1 (GULP PTB domain containing engulfment adaptor 1)
- LRP1 (LDL receptor related protein 1)

Exact source: N01764
